Organism: Candida tropicalis MYA-3404
Source: Gene Ontology annotations
Aspect: molecular function
Evidence codes: IEA electronic annotation

Genes annotated directly (1):
- PHO15 (4-nitrophenylphosphatase): enables, IEA

GO term: phosphoglycolate phosphatase activity
Catalysis of the reaction: 2-phosphoglycolate + H2O = glycolate + phosphate.
Identifier: GO:0008967
Parent terms: is a phosphatase activity
